# positive regulation of nucleotide-binding oligomerization domain containing 2 signaling pathway

Organism: Xenopus laevis
Source: Gene Ontology annotations
Aspect: biological process
Evidence codes: ISS sequence or structural similarity

Any process that activates or increases the frequency, rate, or extent of the nucleotide-binding oligomerization domain containing 2 (NOD2) pathway.

Genes annotated directly (1):
- slc15a4.L (solute carrier family 15 member 4 L homeolog): acts upstream of or within, ISS

Identifier: GO:0070434
Synonyms: positive regulation of NOD2 signaling pathway; positive regulation of nucleotide-binding oligomerization domain containing 2 signalling pathway
Parent terms: is a positive regulation of nucleotide-binding domain, leucine rich repeat containing receptor signaling pathway; is a regulation of nucleotide-binding oligomerization domain containing 2 signaling pathway
Regulates: positively regulates nucleotide-binding oligomerization domain containing 2 signaling pathway
